Organism: Drosophila melanogaster
Source: Gene Ontology annotations
Aspect: biological process
Evidence codes: IGI genetic interaction; IMP mutant phenotype

Genes annotated directly (7):
- CG13559 (uncharacterized protein): involved in, IGI with hop PMID:20168330
- CG1572 (uncharacterized protein): involved in, IGI with hop PMID:20168330
- CG4793 (uncharacterized protein): involved in, IGI with hop PMID:20168330
- dl (dorsal): involved in, IMP PMID:15882582
- Galphaf (G protein alpha subunit f): involved in, IGI with hop PMID:20168330
- Ras85D (Ras oncogene at 85D): involved in, IGI with l(2)gl PMID:28476910; IGI with scrib PMID:28476910; IMP PMID:28476910
- Tl (Toll): involved in, IMP PMID:15882582

GO term: positive regulation of hemocyte proliferation
Any process that activates or increases the rate or extent of hemocyte proliferation. Hemocytes are blood cells associated with a hemocoel (the cavity containing most of the major organs of the arthropod body) that are involved in defense and clotting of hemolymph, but not involved in transport of oxygen. An example of this process is found in Drosophila melanogaster.
Identifier: GO:0035208
Synonyms: positive regulation of arthropod blood cell proliferation; up regulation of hemocyte proliferation; up-regulation of hemocyte proliferation; upregulation of hemocyte proliferation
Parent terms: is a positive regulation of immune system process; is a positive regulation of cell population proliferation; is a regulation of hemocyte proliferation
Regulates: positively regulates hemocyte proliferation
